Max
Mus musculus, miEAA, TransmiR Transcription factors precursor

microRNAs (365):
mmu-mir-7231 mmu-mir-6993 mmu-mir-6948 mmu-mir-7055 mmu-mir-7b mmu-mir-12186 mmu-mir-671 mmu-mir-7119 mmu-mir-5120 mmu-mir-6970 mmu-mir-7068 mmu-mir-186 mmu-mir-223 mmu-mir-719 mmu-mir-3086 mmu-mir-6899 mmu-mir-7212 mmu-mir-6929 mmu-mir-3084-1 mmu-mir-3057 mmu-mir-8116 mmu-mir-339 mmu-mir-3069 mmu-mir-7035 mmu-mir-486a
mmu-mir-7034 mmu-mir-7237 mmu-mir-12193 mmu-mir-5625 mmu-mir-140 mmu-mir-7078 mmu-mir-6930 mmu-mir-6920 mmu-mir-7043 mmu-mir-718 mmu-mir-6374 mmu-mir-6933 mmu-mir-7052 mmu-mir-1946b mmu-mir-7048 mmu-mir-193b mmu-mir-3113 mmu-mir-6986 mmu-mir-7054 mmu-mir-8109 mmu-mir-1956 mmu-mir-6905 mmu-mir-92a-1 mmu-mir-6967-2 mmu-mir-142b
mmu-mir-6927 mmu-mir-451a mmu-mir-664 mmu-mir-22 mmu-mir-126a mmu-mir-5627 mmu-mir-101c mmu-mir-8111 mmu-mir-6962 mmu-mir-7077 mmu-mir-693 mmu-mir-6937 mmu-mir-7676-2 mmu-mir-6967-1 mmu-mir-5100 mmu-mir-362 mmu-mir-3083b mmu-mir-7675 mmu-mir-106b mmu-mir-12188 mmu-mir-103-2 mmu-mir-6975 mmu-mir-200c mmu-mir-1843b mmu-mir-7020
mmu-mir-7031 mmu-mir-5046 mmu-mir-707 mmu-mir-93 mmu-mir-8106 mmu-mir-7663 mmu-mir-7023 mmu-mir-195a mmu-mir-5621 mmu-mir-6936 mmu-mir-7036a mmu-mir-484 mmu-mir-1893 mmu-mir-5113 mmu-mir-7084 mmu-mir-210 mmu-mir-378a mmu-mir-30c-1 mmu-mir-7671 mmu-mir-340 mmu-mir-345 mmu-mir-6907 mmu-mir-7687 mmu-mir-652 mmu-mir-1981
mmu-mir-6940 mmu-mir-1960 mmu-mir-3535 mmu-mir-193a mmu-mir-5125 mmu-mir-3064 mmu-mir-3103 mmu-mir-1933 mmu-mir-449a mmu-mir-7069 mmu-mir-7116 mmu-mir-1970c mmu-mir-107 mmu-mir-425 mmu-mir-7235 mmu-mir-147 mmu-mir-25 mmu-mir-6913 mmu-mir-7059 mmu-mir-7040 mmu-mir-7118 mmu-mir-7656 mmu-mir-7065 mmu-mir-761 mmu-mir-7039
mmu-mir-5104b mmu-mir-6769b mmu-mir-7652 mmu-mir-7061 mmu-mir-6939 mmu-mir-7073 mmu-mir-32 mmu-mir-449c mmu-mir-1291 mmu-mir-486b mmu-mir-7085 mmu-mir-877 mmu-mir-7647 mmu-mir-130b mmu-mir-8103 mmu-mir-1930 mmu-mir-497b mmu-mir-338 mmu-mir-702 mmu-mir-7a-1 mmu-mir-142a mmu-mir-7683 mmu-mir-320 mmu-mir-6977 mmu-mir-3082
mmu-mir-7021 mmu-mir-3960 mmu-mir-6971 mmu-mir-7670 mmu-mir-6990 mmu-mir-8096 mmu-mir-1963 mmu-mir-1934 mmu-mir-6406 mmu-mir-1938 mmu-mir-6928 mmu-mir-7661 mmu-mir-688 mmu-mir-6921 mmu-mir-7006 mmu-mir-5623 mmu-mir-343 mmu-mir-592 mmu-mir-98 mmu-mir-7682 mmu-mir-1970b mmu-mir-5710 mmu-mir-6931 mmu-mir-6911 mmu-mir-3473f
mmu-mir-3108 mmu-mir-7015 mmu-mir-6951 mmu-mir-148a mmu-mir-12197 mmu-mir-6981 mmu-mir-5128 mmu-mir-6998 mmu-mir-6236 mmu-mir-7688 mmu-mir-7013 mmu-mir-449b mmu-mir-7019 mmu-mir-762 mmu-mir-2861 mmu-mir-1947 mmu-mir-7024 mmu-mir-3068 mmu-mir-6961 mmu-mir-19a mmu-mir-24-1 mmu-mir-7651 mmu-mir-6902 mmu-mir-1900 mmu-mir-3076
mmu-mir-7115 mmu-mir-6941 mmu-mir-103-1 mmu-mir-6996 mmu-mir-8098 mmu-mir-7053 mmu-mir-188 mmu-mir-7219 mmu-mir-7012 mmu-mir-1892 mmu-mir-3971 mmu-mir-500 mmu-mir-6979 mmu-mir-1932 mmu-let-7g mmu-mir-8112 mmu-mir-3094 mmu-mir-6984 mmu-mir-5622 mmu-mir-18a mmu-mir-7037 mmu-mir-7046 mmu-mir-6994 mmu-mir-101b mmu-mir-6926
mmu-let-7f-2 mmu-mir-6922 mmu-mir-324 mmu-mir-713 mmu-mir-7092 mmu-mir-141 mmu-mir-6999 mmu-mir-3066 mmu-mir-8120 mmu-mir-3062 mmu-mir-30e mmu-mir-12180 mmu-mir-3084-2 mmu-mir-16-1 mmu-mir-6904 mmu-mir-7668 mmu-mir-1964 mmu-mir-3058 mmu-mir-12192 mmu-mir-3098 mmu-mir-191 mmu-mir-6958 mmu-mir-7079 mmu-mir-1951 mmu-mir-7018
mmu-mir-20a mmu-mir-7029 mmu-mir-6946 mmu-mir-8093 mmu-mir-1190 mmu-mir-7650 mmu-mir-7064 mmu-mir-15a mmu-mir-6897 mmu-mir-23b mmu-mir-7658 mmu-mir-8094 mmu-mir-7051 mmu-mir-1949 mmu-mir-1967 mmu-mir-6956 mmu-mir-7665 mmu-mir-212 mmu-mir-7067 mmu-mir-6987 mmu-mir-8092 mmu-mir-301b mmu-mir-8115 mmu-mir-6980 mmu-mir-744
mmu-mir-6391 mmu-mir-6976 mmu-mir-1945 mmu-mir-6345 mmu-mir-7236 mmu-mir-17 mmu-mir-5620 mmu-mir-7036b mmu-mir-681 mmu-mir-7042 mmu-mir-3473d mmu-mir-3091 mmu-mir-219c mmu-mir-6908 mmu-mir-12187 mmu-let-7i mmu-mir-497a mmu-mir-3089 mmu-mir-5132 mmu-mir-5136 mmu-mir-3077 mmu-mir-6912 mmu-mir-6399 mmu-mir-1929 mmu-mir-12185
mmu-mir-7227 mmu-mir-5619 mmu-mir-6916 mmu-mir-6546 mmu-mir-6924 mmu-mir-1839 mmu-mir-6516 mmu-mir-6952 mmu-mir-3112 mmu-mir-7677 mmu-mir-7088 mmu-mir-361 mmu-mir-423 mmu-mir-7082 mmu-mir-872 mmu-mir-7033 mmu-mir-132 mmu-mir-144 mmu-mir-491 mmu-mir-6541 mmu-mir-301a mmu-mir-151 mmu-mir-7003 mmu-mir-3473e mmu-mir-7674
mmu-mir-6900 mmu-mir-6418 mmu-mir-7669 mmu-mir-1191b mmu-mir-5121 mmu-mir-704 mmu-mir-706 mmu-mir-1192 mmu-mir-148b mmu-mir-8101 mmu-mir-19b-1 mmu-mir-1894 mmu-mir-6966 mmu-mir-6903 mmu-mir-695 mmu-mir-6898 mmu-mir-532 mmu-mir-7089 mmu-mir-5107 mmu-mir-7071 mmu-mir-1948 mmu-mir-139 mmu-mir-7038 mmu-mir-7002 mmu-mir-697
mmu-mir-501 mmu-mir-6910 mmu-mir-27b mmu-mir-6371 mmu-mir-8099-1 mmu-mir-146b mmu-mir-7081 mmu-mir-219a-1 mmu-mir-6934 mmu-mir-6938 mmu-mir-7026 mmu-mir-5122 mmu-mir-7028 mmu-mir-7011 mmu-mir-330
